# regulation of skeletal muscle contraction

Organism: Homo sapiens
Source: Harmonizome dataset GO Biological Process Annotations 2025
Set type: biological process
Association: gene-biological process associations from curated gene annotations
Measurement: association by literature curation

Any process that modulates the frequency, rate or extent of skeletal muscle contraction. (Gene Ontology, GO_0014819)

Genes (7):
C12orf57, CAV3, DMD, DMPK, KCNJ2, SCN4A, SLC8A3

Link: http://amigo.geneontology.org/amigo/term/GO:0014819
